Organism: Homo sapiens
Source: DSigDB
Evidence: approved drug, PubChem bioassay activity

Targets (1):
- OPRM1 (opioid receptor mu 1)

Compound: Ultiva
